GO term: urea channel activity
Species: Mus musculus
Database: Gene Ontology annotations
Description: Enables the energy-independent facilitated diffusion of urea through a transmembrane aqueous pore or channel.
Identifier: GO:0015265
Parent terms: is a urea transmembrane transporter activity; is a channel activity
Aspect: molecular function
Evidence codes: IDA direct assay; IEA electronic annotation; IMP mutant phenotype; ISO sequence orthology; ISS sequence or structural similarity

Genes annotated directly (4):
- Aqp9 (aquaporin 9): enables, IMP PMID:23042941; ISO; IEA
- Aqp8 (aquaporin 8): enables, IDA PMID:9388476
- Aqp7 (aquaporin 7): enables, ISO
- Slc14a1 (solute carrier family 14 (urea transporter), member 1): enables, ISS; IEA; ISO
